embryonic digestive tract development
Macaca mulatta, Gene Ontology annotations

The process whose specific outcome is the progression of the gut over time, from its formation to the mature structure during embryonic development. The gut is the region of the digestive tract extending from the beginning of the intestines to the anus.

Identifier: GO:0048566
Parent terms: is a digestive tract development; is a embryonic organ development
Child terms with annotated genes: embryonic digestive tract morphogenesis (6); embryonic ectodermal digestive tract development (1)
Aspect: biological process
Evidence codes: IEA electronic annotation; ISS sequence or structural similarity

Genes annotated directly (1):
- TGFB2 (transforming growth factor beta 2): involved in, ISS; IEA

Genes annotated directly: involved in, IEA (8):
CXCL8, PCSK5, PKDCC, RARB, RARRES2, SALL1, STRA6, TNF

Further genes annotated to more specific terms (6):
FOXF1, ID2, NIPBL, PDGFRA, SIX2, SOX11
